Gene set: MDAMB134VI
Species: Homo sapiens
Database: Harmonizome dataset CCLE Cell Line Gene CNV Profiles
Description: disease: ductal carcinoma (mammary gland primary) (Cell Line Ontology, CLO_0007631)
Set type: cell line
Association: gene-cell line associations by copy number variation of gene across cell lines
Measurement: copy number variation by microarray

High copy number (968):
DOK2, KCNU1, FGF17, ADAM2, ADAM9, HTRA4, TM2D2, ADAM18, STOX1, LOC100130964, DMTN, STAR, LETM2, INTS4, ASH2L, BAG4, IDO2, AAMDC, XPO7, RSF1, TCIM, EIF4EBP1, LINC03042, DDHD2, NSD3,
LSM1, GFRA2, NPM2, ADAM32, CLNS1A, PLPP5, FGFR1, MED26, IDO1, UCP2, UCP3, DNAJB13, COA4, MRPL48, PAAF1, PLEKHB1, RAB6A, PLEKHA2, ADAM5, TACC1, ADRB3, GOT1L1, ZNF703, RAB11FIP1, BRF2,
ADGRA2, PLPBP, LOC728024, ERLIN2, B3GNT6, OMP, CAPN5, GDPD4, GUCY2EP, TSKU, LRRC32, MYO7A, ACER3, KAT6A, ANK1, UNC5D, WNT11, TYW3, XRRA1, POLD3, SPCS2, NEU3, RNF169, LIPT2, KCNE3,
MIR4696, PPME1, C2CD3, MIR3664, PTPRG, ZMAT4, THAP12, TPBGL, EMSY, ARRB1, MIR326, RPS3, KLHL35, SNORD15A, SNORD15B, PAK1, TRIM6-TRIM34, TRIM6, OCM2, SHANK2-AS1, MIR548K, FADD, FGF3, MGAT5, SLCO2B1,
OR2AT4, CHRDL2, PGM2L1, P4HA3, MRGPRD, PITPNM1, AIP, CABP2, CDK2AP2, IGHMBP2, AQP11, KLRC3, RPS6KB2, CABP4, PTPRCAP, GPR152, TMEM134, CORO1B, CARNS1, PPP1CA, TBC1D10C, CTTN, ANO1, PPFIA1, SHANK2,
TPCN2, BTNL3, MRGPRF, GSTP1, TBX10, DOC2GP, NDUFV1, NUDT8, FGF4, ACY3, ALDH3B2, RAD9A, CLCF1, SSH3, POLD4, ANKRD13D, GRK2, LOC100130987, KDM2A, LRRC69, MYEOV, FGF1, NELL1, CRYZ, THRSP,
NDUFC2, ALG8, NDUFC2-KCTD14, KCTD14, KCTD21, KLRC2, PRKG1, NEU4, SI, FGF19, LTO1, PIWIL1, ZNF641, H1-7, DPP10, UQCRB, CTAGE6, FZD10, FZD10-AS1, LOC100190940, C6, CCND1, ASB8, PFKM, OR10AD1,
CCDC184, BRAF, PCDHA10, TMEM106C, DRAM1, LINC01257, WASHC3, IGF1, PMCH, NUP37, PARPBP, C12orf42, STAB2, RAN, STX2, SENP1, SLC48A1, RIMBP2, COL2A1, BRAP, PHETA1, SLC15A4, GLT1D1, MORN3, ORAI1,
KLHDC8A, MIR3612, SLC41A2, ADGRD1, ASCL1, LINC00485, CKAP4, TCP11L2, NUAK1, ALDH1L2, MIR4497, TRPV4, GLTP, TCHP, GIT2, ANKRD13A, C12orf76, SH2B3, RPAP3, ENDOU, RAPGEF3, VDR, POLR3B, UTP20, SPIC,
ARL1, MYBPC1, SYCP3, CHPT1, LRRN2, CCDC63, PPP1CC, HVCN1, SETD1B, LINC01089, HPD, PAH, RHOF, LOC440117, NDUFA12, GNPTAB, SLC17A8, GAS2L3, ANO4, SLC5A8, NR1H4, TMEM120B, NUAK2, RNF34, GAL3ST2,
ATXN2, ACACB, FOXN4, RPL6, MIR4472-2, TMEM263, MTERF2, MIR3922, WASHC4, PCDHA8, PCDHA9, PCDHA6, PCDHA5, PCDHA7, PCDHA1, PCDHA4, PCDHA3, PCDHA2, FAM222A-AS1, FAM222A, IFT81, LINC00943, LINC00944, MIR4303, MIR1251,
MIR135A2, SART3, ISCU, CMKLR1, FICD, WSCD2, NT5DC3, OAS3, OAS2, OAS1, HDAC7, RPH3A, SNRPE, ZC3H11A, E2F7, ETNK2, REN, LINC00628, GOLT1A, KISS1, SOX13, MYL2, VHRT, LINC02393, NFASC,
CNTN2, TMEM81, ALDH2, MAPKAPK5-AS1, ADAM1A, ERP29, TMEM116, ANAPC5, ASCL4, PRDM4, PWP1, MIR492, KRT19P2, RBBP5, DSTYK, CUX2, ANAPC7, TCTN1, ACTR6, GOLGA2P5, MIR1827, TMCC2, PSMD9, BCL7A, CFAP251,
MDM4, PIK3C2B, PPP1R15B, DEPDC4, SCYL2, LINC00303, MIR620, CAMKK2, KDM2B, MMAB, MVK, LOC100505978, NOS1, USP30-AS1, SVOP, DAO, ALKBH2, UNG, USP30, SSH1, NEDD1, LOC100128554, MAP1LC3B2, LINC00173, CRY1,
CCDC59, UQCC6, TDG, HSP90B1, MIR3652, CORO1C, LHX5, TMEM119, TTC41P, SELPLG, SDSL, PLBD2, P2RX4, SDS, TBX5, TBX5-AS1, CSRP2, ZDHHC17, LINC00939, OR51A4, NAA25, LOC728739, ARPC3, RAD9B, PPTC7,
ATP2A2, FAM216A, GPN3, VPS29, MLXIP, FGD6, MTERF3, NR2C1, RIC8B, RFX4, LOC100287944, CCDC92, TMEM233, MED13L, C12orf75, SLC9A7P1, LOC643770, KCTD10, UBE3B, TRAFD1, CFAP73, SLC8B1, DRC10, RITA1, DDX54,
TPCN1, SPRING1, RNFT2, HRK, METTL25, NFYB, HCFC2, NTS, VEZT, MIR331, MIR3685, P2RX7, FAM186B, KCNH3, MCRS1, PRPF40B, FBXO21, TESC, RBM19, DTX1, TBX3, BBS10, OSBPL8, HECTD4, LOC100335030,
CDK2AP1, SBNO1, FMN2, LINC00507, MAPKAPK5, ACAD10, MUCL1, ATP6V0A2, MIR5700, CEP83-DT, B3GNT4, DIABLO, VPS33A, LRRC43, IL31, VSIG10, OR6C3, OR6C75, PEBP1, HSPB8, PRKAB1, LINC00934, APPL2, DNAH10, ACVRL1,
EID3, ANKRD33, USP44, SLC25A3, SNORA53, RFC5, WSB2, BCDIN3D-AS1, BCDIN3D, NCKAP5L, TAMALIN, ATG101, ACVR1B, NR4A1, HCAR1, HCAR3, DENR, RASAL1, HCAR2, NOPCHAP1, MIR617, RMST, GLT8D2, RSRC2, KNTC1,
HNF1A, HNF1A-AS1, ALX1, OASL, C12orf43, TUBA1C, TUBA1A, TUBA1B, AACS, LMBR1L, DHH, TMBIM6, SUDS3, DNAJC22, C1QL4, TROAP, LHFPL3, SPATS2, LOC100507091, MTRFR, MPHOSPH9, NAV3, GLYCAM1, LACRT, DCD,
TMCC3, ABTB3, CEP83, RASSF9, PLXNC1, METAP2, SNRPF, MIR1178, KRT80, OR6C65, OR6C2, OR6C1, OR6C76, DDX55, TMPO-AS1, TMPO, CIT, MIR4498, RAB35, AMDHD1, LOC283332, MIR1252, FAIM2, ABCB9, VPS37B,
ARL6IP4, MIR4304, OGFOD2, HIP1R, CCDC62, MIRLET7I, LINC01465, MON2, LIN7A, MIR618, MYF6, MYF5, OR2AP1, MYO1H, TMT1B, OR10P1, ZNF664, OR6C70, OR6C68, AVPR1A, TSPAN19, ELK3, CDK17, LRRIQ1, RHEBL1,
CACNB3, KMT2D, ACADS, PRPH, CRADD, BICDL1, GLIPR1L1, GLIPR1L2, PTPN11, RILPL2, KMT5A, GPD1, COX14, CERS5, PAWR, LINC02874, PITPNM2, GARIN6, LARP4, SCN8A, FIGNL2, ASIC1, SMARCD1, LIN52, PPP1R1A,
PDE1B, TESPA1, NEUROD4, PHLDA1, CLLU1, CLLU1-AS1, TMEM132B, BTG1, SRRM4, OR9K2, OR6C6, OR6C74, PTPRQ, CLIP1-AS1, NTN4, SNRNP35, MIR3908, RILPL1, TMED2, ATP2B1-AS1, HAL, LTA4H, AQP2, AQP5, AQP6,
RACGAP1, KRT73, TMEM198B, DNAJC14, MMP19, ORMDL2, GDF11, SARNP, CD63, RDH5, TMSB15B, LOC401134, ZCCHC8, OR51A2, OR6C4, SPPL3, SLC6A15, PRKAG1, WNT1, DDN, WNT10B, MIR4700, UNC119B, MLEC, CABP1,
OR10A7, POP5, DHX37, RFLNA, RLIG1, DRC2, FKBP11, RND1, LIMA1, MIR1293, FAM186A, ZC3H11D, DDX23, ARF3, CAPS2, NLGN1, CEP290, TMTC3, KITLG, FMNL3, PLEKHA6, CCSER1, DIP2B, LINC00592, PLEKHG7,
ADCY6, MIR4701, GTSF1, SPMIP11, MKRN9P, NCKAP1L, APAF1, IKBIP, NAP1L1, RPLP0, GCN1, LINC01619, CLIP1, PPFIA2, GALNT4, POC1B-GALNT4, TMPRSS12, ATP2B1, LETMD1, ATF1, HIGD1C, SLC11A2, OTOGL, KRT86, KRT2,
ATP5MC2, CALCOCO1, ZNF740, PPP1R12A, KRT72, MIR4699, ACSS3, PPM1H, ESPL1, MIR5188, UBC, BRI3BP, KRT81, SLC61A1, KCNC2, PFDN5, MYG1, RXYLT1, KRT7, CELA1, DAZAP2, GALNT6, BIN2, POU6F1, SMAGP,
KICS2, ATXN7L3B, SCARB1, PA2G4, ZC3H10, RPL41, RPS26, KRT74, CDK2, PMEL, KRT71, RAB5B, IKZF4, SUOX, DGKA, KRT82, PXN-AS1, PYM1, PXN, EIF2B1, KRT75, TFCP2, CSRNP2, KRT3, KRT1,
KRT77, KRT4, KRT79, KRT78, NFE2, HNRNPA1, LINC02381, MIR3198-2, CBX5, SMUG1, ATF7, LOC100652999, HOXC9, MIR196A2, HOXC8, HOXC6, HOTAIR, HOXC13-AS, LOC100240735, LOC100240734, HOXC11, HOXC10, HOXC13, HOXC12, CSAD,
ITGB7, DCN, MRPL42, UBE2N, SYT1, BLOC1S1-RDH5, ITGA7, BLOC1S1, NPFF, LOC728084, COX6A1, GLIPR1, KRR1, TRIAP1, RNF10, KRT76, RARG, TAOK3, AAAS, SLC4A8, MIR148B, GPR84, OR8S1, LALBA, LYLDT1,
ANP32D, CCNT1, IGFBP6, LOC100507377, SNORA2B, MIR1291, SNORA2C, SNORA2A, KANSL2, KRT18, KRT8, TMT1A, ZNF664-RFLNA, KRT6B, KRT5, KRT6A, SIRT4, PLA2G1B, MSI1, SFSWAP, SP7, CNPY2, EEA1, KRT84, SOCS2-AS1,
SOCS2, HOXC4, CCDC60, MIR615, HOXC5, FLJ12825, SLC39A5, LUM, KERA, LINC01098, CHST11, NRAV, COQ5, SRSF9, TMEM132C, GATC, DYNLL1, LRCOL1, P2RX2, COPZ1, ZNF385A, ITGA5, SOAT2, KRT6C, TXNRD1,
MMP17, PAN2, IL23A, APOF, STAT2, ESYT1, MYL6B, MYL6, PXMP2, PGAM5, PUS1, KRT83, DDX51, NOC4L, SMARCC2, CCER1, LINC00615, LOC283335, TARBP2, AMHR2, PRR13, MAP3K12, PCBP2, MIP, TIMELESS,
SPRYD4, POLE, NCOR2, TNS2, PRKN, RBMS2, SP1, ANKRD52, MIR924HG, COQ10A, CS, BAZ2A, SNORD59B, SNORD59A, ATP5F1B, USP15, CCDC38, ANKLE2, LOC100130238, ULK1, SNORA49, EP400P1, EP400, GALNT9, EPYC,
POC1B, GLS2, SRGAP1, NABP2, DUSP6, C12orf56, EIF4B, MGAT4C, PTGES3, SDR9C7, RDH16, GALNT15, GOLGA3, CHFR, RNF41, NACA, HSD17B6, BLTP3B, IRAG2, XPOT, GGT8P, FBRSL1, STAT6, HELB, IRAK3,
PRIM1, TAFA2, SHMT2, COXFA4L2, KRT85, TRHDE-AS1, GTF2H3, THAP2, ZFC3H1, FAABTP, LOC643339, ACKR5, ZBTB39, NAB2, MYO1A, TAC3, SPRYD3, LINC02389, R3HDM2, STAC3, ZNF605, TMTC2, LRIG3, ZNF10, SLC16A7,
NUDT4, MIR1228, NXPH4, DYRK2, MRS2P2, TBC1D15, GXYLT1, TPH2, RAB21, TMEM132D, TBK1, NEMP1, LRP1, MIR548Z, MIR548C, LEMD3, ZNF26, LLPH, TMBIM4, ZNF268, IFNG, NBPF6, PTPRT, TBC1D30, PCED1B,
PCED1B-AS1, IL22, LGR5, ZNF140, ZCRB1, IL26, GNS, MIR4698, SAXO6, CDC73, MSRB3, CAND1, PDZRN4, TRHDE, TAS2R39, YAF2, PPHLN1, PRICKLE1

Low copy number (1582):
RFC2, PXYLP1, JPH3, KISS1R, CACNA1D, PNMA5, CPNE2, ROBO3, MIR140, TRANK1, REG3G, PCCA, OCM, DIDO1, SART1, CST6, GAL3ST3, BANF1, EIF1AD, TSGA10IP, CATSPER1, SF3B2, RCE1, TOP6BL, LRFN4,
C11orf86, PC, RHOD, SYT12, ACTN3, RBM14, CCDC87, CCS, ZDHHC24, RBM14-RBM4, RBM4, RBM4B, SPTBN2, RNASEH2C, KAT5, AP5B1, KCNK7, C11orf68, DRAP1, CTSW, CCDC85B, FIBP, FOSL1, ZNRD2, ZNRD2-DT,
FAM89B, EHBP1L1, SCYL1, ALDH3B1, MIR4691, NDUFS8, TCIRG1, ZFTA, SPINDOC, MARK2, RCOR2, MAJIN, GPHA2, NAALADL1, SNX15, ARL2-SNX15, SAC3D1, ARL2, BATF2, TM7SF2, ZNHIT2, CDCA5, VPS51, ZFPL1, CLUHP3,
ADGRE1, YBX3P1, AHSP, ZDHHC11, TNFRSF19, TAF2, GNG2, TMPRSS4, HNMT, LINC00550, PPL, ARID3A, WWP2, KCNK2, MLIP-IT1, RIN1, B3GNT1, BRMS1, SLC29A2, YIF1A, CNIH2, PACS1, TMEM151A, KLC2, CD248,
RAB1B, AARD, TSPYL6, PSD3, MUS81, EPHA1-AS1, NEAT1, CDC42EP2, BBS1, NPAS4, PELI3, MRPL11, SAMD12-AS1, CHKA, SIPA1, MIR4489, RELA, MIR4690, KMT5B, SNX32, NAA40, LTBP3, CCN3, COX8A, MALAT1,
PPP2R5B, TGFB1I1, SLC5A2, ARMC5, MRPL49, SYVN1, FAU, CAPN1, CDC42BPG, CATSPERH, EHD1, SLC22A20P, FLRT1, SLC38A8, KAZN, CETP, CSGALNACT1, CHRNA7, OPCML, MIR612, AGBL2, FNBP4, ZNF267, ACYP2, KRABD5,
CFL1, MAVS, SEC14L1P1, C11orf96, HSD17B12, ACCS, POLA2, MAP3K11, OR4X1, OR4X2, OR4S1, OR4C3, OR4B1, OR4A47, CTSF, DPP3, COLEC10, NUP160, DHX38, PCNX3, ENPP2, MED30, SLC22A12, SLC22A11, RASGRP2,
NRXN2, DVL3, PSMD2, SNORD66, CAMK2N2, ABCC5-AS1, EIF4G1, ABCF3, HTR3D, CLCN2, FAM131A, EIF2B5, CHRD, THPO, POLR2H, HTR3E, RUSF1, FLJ46066, MCCC1, B3GNT5, LAMP3, SNHG33, ATP11B, MAP4K2, MEN1,
MIR4722, PARL, OVOL1, EXT2, MIR192, MIR194-2, OR4C45, GDPD5, MIR1237, RPS6KA4, BAD, GPR137, TRMT112, PPP1R14B, KCNK4, CATSPERZ, CCDC88B, PRDX5, ESRRA, MACROD1, SERPINH1, MOGAT2, LOC283214, DCUN1D1, LOXL2,
EPSTI1, TRPV1, PTPRM, LAMTOR1, FOLR3, MIR3165, FOLR1, LOC100129216, PHOX2A, INPPL1, FOLR2, MIR139, MTCH2, PTPMT1, KBTBD4, FAM180B, NDUFS3, C1QTNF4, SLC30A8, STARD10, MIR4692, ATG16L2, ARAP1, MIR129-2, HNRNPKP3,
MIR670, API5, UNC93B1, KLHL36, ACCSL, LRRC20, FRMD8, SLC25A45, TIGD3, DPF2, TNFRSF11B, MAL2, ALX4, TRIM49B, SF1, PYGM, ABCC5, ALG3, VWA5B2, MIR1224, MAP6D1, HTR3C, MSRA, SOX2, MCF2L2,
CTU2, TRIM51G, FKBP2, TRPT1, FERMT3, NUDT22, VEGFB, DNAJC4, PLCB3, ABCC1, DGAT2, MAP6, NR1H3, ACP2, CSTPP1, MYBPC3, MADD, LOC400558, SLC22A31, CDH15, SPATA2L, ZNF276, VPS9D1-AS1, SPATA33, VPS9D1,
CHMP1A, CDK10, DPEP1, LRP2, RNF121, IL18BP, LOC100133315, CLPB, PDE2A, DNAJC19, MCF2L, RAPSN, PSMC3, CELF1, TTC17, WFDC1, ALKBH3-AS1, ALKBH3, CD82, OR4C13, OR4C12, P2RY6, RELT, FAM168A, STIP1,
EFEMP2, AP2M1, ECE2, KLHL24, LRP4-AS1, SNORD67, MIR5582, TMEM71, HPYR1, MIR30D, MIR30B, ZFAT-AS1, CLMB, MIR1910, ATG2A, ACSF3, GINS2, LOC100287846, HSDL1, DNAAF1, SYT14P1, DDB2, PACSIN3, ARFGAP2, LINC00304,
SNORD68, FANCA, CIBAR2, LRTOMT, ANAPC15, NUMA1, FXR1, SLC39A13, LINC00293, ZDHHC7, MEAK7, COTL1, FLJ42102, DHCR7, KRTAP5-10, KRTAP5-11, KRTAP5-8, KRTAP5-9, KRTAP5-7, NADSYN1, ARHGEF17, P2RY2, FCHSD2, TRIM64C, MIR2053,
LOC286094, CKAP5, ZNF408, SPDYC, MYOM2, PIEZO1, FOXF1, MIR5093, LOC146513, LINC00917, GALNT1, KCNG4, LOC550113, CREB3L1, CHRM4, DGKZ, MIR4688, MDK, ZNF778, SPG7, GPER1, LOC400548, CEBPD, CDT1, APRT,
SOX2-OT, UVRAG, FOLH1, MYZAP, GCOM1, KHDRBS3, PABPN1L, TRAPPC2L, MBTPS1, FREY1, MAPK8IP1, PEX16, LARGE2, MIR3160-1, MIR3160-2, YEATS2, ARHGAP1, LRP4, F2, ATG13, GSE1, KLHL6, UBE2V2, NQO1, NOB1,
MIR1538, CASC2, EMC8, CLXN, NDRG1, LINC00311, LOC727710, MCM4, CRISPLD2, CYBA, IL17C, MVD, TMPRSS11F, CTSE, CPNE7, TASL, GK, SNAI3, KIAA0513, OTUB1, SPIRE2, TUBB3, MC1R, CENPBD1P, TCF25,
DEF8, FENDRR, SYT13, TP53I11, LOC646813, VPS4A, TMED6, NIP7, COG8, PDF, TERF2, SLC35C1, CRY2, MIR5189, ZFPM1, ZFPM2, HARBI1, PRDM7, NFAT5, PJA2, DNAAF11, MGAT5B, RTL10, GNB1L, PHF20L1,
LOC100287036, VAV3, FTHL17, ACOXL, MAGEB2, MAGEB3, MAGEB1, MAGEB4, TAB3, NR0B1, LINC02716, LOC100507384, EDC4, NRN1L, CCDC90B, SNORA70E, DDIAS, FAM181B, SLC12A4, DPEP3, CTRL, PSMB10, LCAT, USP10, AFG3L1P,
LOC221122, ENKD1, C16orf86, THAP11, NUTF2, ZNF469, MIR138-2, AMBRA1, CYB5B, NFATC3, ESRP2, CCN4, TDRD3, HSF4, MATCAP1, NOL3, FBXL8, EXOC3L1, FBXL9P, TMEM208, ELMO3, E2F4, MIR328, FHOD1, PLEKHG4,
SLC9A5, TPPP3, PCF11, MIR1972-2, MIR1972-1, RAB30-DT, RAB30, KCTD19, LRRC36, TERB1, DYNC1LI2, NAE1, CIAO2B, CA7, CES4A, PDP2, CDH16, RRAD, ETV6, CHTF8, HAS3, PSKH1, ANK3, SNAI3-AS1, ZFAT,
HSD11B2, AGRP, ZDHHC1, SLC38A7, ANKRD42, PRCP, MT3, MT4, MT2A, MT1L, MT1M, MT1E, MT1A, MT1DP, BBS2, MT1JP, MT1F, MT1B, MT1X, MT1H, MT1G, MT1IP, PLA2G15, DPEP2, GOT2,
URAHP, GAS8-AS1, ACD, PARD6A, DRC4, SNTB2, GFOD2, HERPUD1, SLC12A3, RIPOR1, CENPT, ZC3H18, RAB12, DEFB108B, CES3, SDR42E1, CLEC18A, TRADD, B3GNT9, CDH5, LINC00920, BEAN1, PHAF1, CBFB, LOC100192426,
SUSD5, UTP4, NLRC5, COX4I1, SNORA50A, SNORA46, MIR128-2, RNF166, SETD6, NDRG4, DCLK3, CARMIL2, SLA, MIR4300, ATP6V0D1, PDCD6IP, SLC7A6, GINS3, AMFR, NUDT21, MIR3935, OGFOD1, GNAO1-AS1, LOC283856, GNAO1,
DDX28, CHST1, ST3GAL1, PRDM11, UBP1, DDX19B, TSNAXIP1, RANBP10, GALNS, MAF, PHF21A, MARVELD3, TAT, ZNF821, IST1, ATXN1L, SNORA70D, PHLPP2, SNORD71, MTHFSD, FOXC2, FLJ30679, TK2, MTCL1, ZFP1,
CA5A, GPD1L, ZNRF1, MLKL, EXT1, LDHD, DYNLRB2, CHST4, ZNF19, ZNF23, HSD17B2, LOC100129617, CMTM2, CMTM3, CKLF, CMTM1, CMTM4, CKLF-CMTM1, TANGO6, TMPPE, ARL2BP, PRKDC, CCL22, FBXL2, PSME3IP1,
RSPRY1, PSMD7, PRSS54, SLC7A6OS, SMPD3, NUP93, DUS2, EXOSC6, COQ9, POLR2C, CCDC102A, DOK4, SMG1P7, ADGRG1, ADGRG5, CCL17, CIAPIN1, DBNDD1, PTPRJ, EED, HIKESHI, CCDC81, GABARAPL2, CTCF, LOC100506083,
DDX19A, FCSK, ST3GAL2, CBFA2T3, SNORD111, SNORD111B, COG4, SF3B3, KATNB1, CES2, CHST5, MIR4719, EPM2AIP1, DNAJA2, FOXL1, AP1G1, SLC7A5, NETO2, RFWD3, ZNF860, FA2H, DYNC1LI1, CMTM6, CMTR2, MIR4492,
UPK2, TSPAN18, MIR548AL, TAF1C, LOC100506172, PDXDC2P-NPIPB14P, HCCAT5, RPL23AP64, FOXR1, CRTAP, USB1, ZNF319, MMP15, CFAP263, CSNK2A2, CFAP20, GPR34, NYX, RPL13, DDX3X, ARCN1, CCR4, MIR4720, KLHDC4, CAPNS2,
APOOP5, ADGRG3, AARS1, CX3CL1, DDX6, ZFP90, TERF2IP, KARS1, ADAT1, MAP1LC3B, VPS11, HMBS, H2AX, C2CD2L, DPAGT1, HYOU1, SLC37A4, MIR3656, TRAPPC4, RPS25, SPIDR, CENATAC, CCDC89, DRC7, SLC39A11,
HDIP1, SAMD12, MYLK3, VPS35, ORC6, DPH1, OVCA2, MIR212, MIR132, HIC1, CLUH, STT3B, CNOT10, MIR3124, N4BP1, OR1G1, FZD4, OR1A2, OR7E2P, CMTM8, FAM76B, CEP57, OR1D2, MON1B, OR1A1,
OR3A1, OR3A2, PRSS23, IL34, LINC00654, PICALM, TMEM170A, PHKB, CCDC82, JRKL, ABCC11, SIAH1, LOC100507577, MIR1260B, USP9X, LOC100132831, GPR82, CDH11, GRM5-AS1, TTC36, TMEM25, NAALAD2, CHORDC1, GLG1, CMC2,
CENPN, CNOT1, LPCAT2, SLC6A2, CHST3, STAC, TREH, PHLDB1, CXCR5, BCL9L, SNORD91B, SNORD91A, TSR1, SRR, MNT, LOC441601, NLRX1, ABCG4, NHERF4, C16orf95, HINFP, EIF1B, CREBZF, TMEM126A, TMEM126B,
APRG1, SERPINF2, GAN, GPT2, DHODH, CTSC, OSBPL10-AS1, MIR1253, PAFAH1B1, WDR59, CTRB2, OR1E2, CTRB1, LOC100506368, NUDT7, OR1E1, OR3A3, ASPA, SPATA22, ZNF385D, OR1D4, METRNL, MTSS2, SLC22A13, OXSR1,
TRIM71, ATMIN, MIR22HG, TLCD2, WDR81, MIR22, EFR3A, FLNA, CLEC3A, ADCYAP1, LINC00470, SNORA6, SNORA62, RPSA, TYMS, CLUL1, TYMSOS, CSRNP1, MOBP, XIRP1, CETN1, WDR48, CCR8, GORASP1, HSBP1,
MPZL2, TRPV3, CD3E, CD3D, UBE4A, CD3G, ATP5MG, LOC100131626, C16orf78, CBLN1, METTL16, GCSH, RPA1, IFT46, PRMT7, ATP2C2, BHLHA9, ZNF215, TRARG1, TRIM64, NDC80, TG, USP25, USP14, ACVR2B-AS1,
THOC1, CES5A, FOLH1B, DRC12, BCO1, IRX6, MIR4490, CDH3, RPL14, SPMIP8, ZNF620, ZNF621, ZNF619, TMEM231, SLC36A4, ANKRD26P1, PKD1L3, GOLGA4, TRIM77, VSTM5, MED17, MYD88, SH3BP5L, RTN4RL1, MAGI2,
MIR26A1, ACVR2B, PLCD1, VILL, HEPHL1, SYCE1L, MLYCD, IZUMO1R, OR3A4P, CHLSN, METTL4, TMEM135, SLC25A38, CDKAL1, MYO1C, SCARF1, PRPF8, RILP, PITPNA-AS1, CDH8, INPP5K, ABCC12, CFDP1, YES1, TTC21A,
PMFBP1, LONP2, MPZL3, ADAMTS18, SCN4B, CNGB1, SYTL2, SHISA2, GPR12, TBC1D5, MIR100, MIRLET7A2, ENTPD3, PIWIL4, CBX3P2, CES1P2, ITFG1, NAPG, VAPA, SMCHD1, OR1D5, IL36R, C16orf46, CDH1, MLH1,
CIDEA, VAC14-AS1, MTNR1B, CEP76, SHCBP1, EPHX1, PTPN2, PSMG2, SERPINF1, AFG3L2, TUBB6, LRRFIP2, MIR3182, RAB38, POLR1D, ZCCHC14, THY1, C1QTNF5, RNF26, MFRP, USP2-AS1, SNORA8, SNORA1, SNORA32, SNORA18,
MIR1304, SNORA40, TAF1D, SCARNA9, SNORA25, SNORD6, SNORD5, ACAA1, USP2, DLEC1, CHMP1B, PANX1, TWSG1, RALBP1, NDUFV2, KDM4D, CWC15, KDM4E, SRSF8, ANKRD49, MRE11, GPR83, SCN2B, TXNL4B, MPHOSPH6,
MCAM, EIF3B, SLC43A2, MIR4493, MYL12B, CRK, LINC00922, ARPP21, JRKL-AS1, BSX, LOC341056, HSPA8, CRTAM, CLMP, RNF6, FARP1, PLLP, CX3CR1, MTIF3, GTF3A, SMYD4, RASL11A, SNORD102, SNORA27, RPL21,
MMP2, KSR2, MIR548W, C11orf97, TXNDC2, MTMR2, TPTE2P6, SGSM2, MIR4526, ACTR8, SELENOK, SCN11A, SCN10A, TMEM178B, SEH1L, PRELID3A, ROCK1P1, SPIRE1, EIF1B-AS1, SPI1, GSX1, BKGD, CEP295, MPPE1, DLGAP1-AS1,
CNTNAP4, CPAP, LOC727896, LPIN2, PPP4R1, EXOG, VAT1L, MRM3, MTMR6, NUP58, OR8D4, OR6X1, OR4D5, OR6T1, RNF17, OR10S1, MYL12A, VWA5A, PABPC3, MIR5190, OR8G2P, LDLRAD4-AS1, JHY, CDK8, JAML,
KMT2A, USP12, CBL, BLID, MIR125B1, TRIM49C, YWHAE, TMEM225, SMG6, ENTPD3-AS1, GADL1, AMER2, C1QTNF9, IL17RB, IRX3, IRX5, CRNDE, AMOTL1, TYR, CEP192, ESRG, VAC14, URAD, CDX2, OSGIN1,
OR6M1, TRIM29, TGIF1, PDX1, CMTM7, GNAL, TMEM63A, ANKRD12, DBIL5P, GEMIN4, TLCD3A, CALB2, OAF, MYOM1, ZNF202, GLOD4, PCOTH, C1QTNF9B, OR10G4, OR10G9, UBTFL1, OR10G7, OR8B2, OR8B3, OR8B8,
OR8D2, OR10G8, OR8G5, OR8G1, OR8D1, OR8B4, CLASP2, SPATA13-AS1, CASK, IL10RA, SLC46A3, FYRD1, PANX3, POMP, SIAE, OR8B12, OR8A1, LIAT1, NECAB2, FAT3, TLCD5, DEUP1, FUT4, TBCEL, FXYD6,
SC5D, LOC649133, PAN3-AS1, RFLNB, BCAR1, CYLD, LOC643802, EMILIN2, SESN3, APCDD1, AKTIP, SPA17, MIR2276, NOX4, SLC22A14, MIR100HG, BACE1-AS, BACE1, LRRC30, CEP164, ESAM, NRGN, VSIG2, WASF3, KIFC3,
POU2F3, MIMS1, CHDH, ATP12A, CCDC83, RNF214, FXYD2, FXYD6-FXYD2, RPGRIP1L, SNX20, NOD2, MIPEP, SALL1, HSPH1, N4BP2L1, PITPNA, CEP126, BRD7, ADCY7, HEATR3, CNEP1R1, LINC00668, ZAR1L, ANGPTL5, MSANTD2,
ARHGAP28, XYLB, CFAP300, NECTIN1, RNMT, TIMM22, ATP5F1EP2, SMCO4, RNU6-78P, HP, HPR, CHST6, BANP, LINC00919, TOX3, TMEM123, ROBO4, ENDOD1, ANKRD20A5P, LINC00526, ARHGAP42, HEPN1, HEPACAM, STARD13-AS, MEDAG,
CCNA1, SERTM1, ENOSF1, RFXAP, MSANTD4, DOC2B, EXOSC8, APOA4, ALG5, PAN3, CES1, MIR3920, MICOS10P1, N4BP2L2-IT2, PLCG2, PCSK7, TAGLN, LOC100652768, MIR3976, TMEM200C, GRAMD1B, TMPRSS13, BIRC2, BIRC3, MMP8,
MAB21L1, MMP1, MMP10, MMP20, LINC00423, MIR3183, CCDC15, LINC02911, CASC16, CXADRP3, MMP27, TGFBR2, MYRIP, CYP4F35P, MIR4317, AKAIN1, AASDHPPT, RFC3, LINC00667, SIK3-IT1, TECTA, MMP3, WTAPP1, ADAD2, CASP12,
CASP4, KCNJ18, LOC643923, ALKBH8, CCDC169, CCDC144NL, LOC284009, KCNJ12, MIR2681, PCCA-AS1, TENT4B, APOC3, APOA5, BIVM-ERCC5, ERCC5, ZPR1, MIR548AS, LINC00398, GLB1, TEX26-AS1, SLC35F2, N4BP2L2, SIDT2, PIEZO2, LOC100132078,
TMEM218, C11orf87, MIR3680-1, MIR3680-2, SNRPN, METTL21C, KL, TEX30, CARD16, SLN, CTNNB1, LRTM3, RAB31, ZBTB14, METTL21EP, USPL1, KBTBD3, SOHLH2, MICU2, MMP12, ACAT1, CARD17P, CARD18, MMP13, DCUN1D5,
DDI1, LINC00327, SPART-AS1, POSTN, ELMOD1, SPART, MIR4705, RXFP2, HMGB1, CSNK1A1L, SUPT20H, APOA1, BUD13, POGLUT3, MIR4491, MMP7, TPP2, LINC00460, COLCA1, POU2AF3, SKA3, MRPL57, SAP18, ENTREP2, ZDHHC20,
MIR4306, POU2AF2, BIVM, POGLUT2, CASP1, ING1, FEZ1, LINC00547, DHRS7B, CDRT15L2, FDX1, LIG4, ZNF519, CCDC169-SOHLH2, RDX, MC5R, MTUS2-AS1, CASC15, CCDC144CP, BASP1P1, LINC00544, SCN5A, UBL3, LINC00297, MC2R,
LINC00426, YAP1, MYO16-AS1, IRS2, LINC00332, LINC00548, UFM1, ARHGAP20, NHLRC3, RBL2, MIR4305, CUL5, EPB41L3, MIR4756, SLC10A2, FLT3, ATM, TP53TG3D, FKSG29, MIR623, GGNBP2, HYLS1, PUS3, PIGW, POU2AF1,
PAFAH1B2, TBC1D28, NPAT, CDHR4, RNF123, AMIGO3, GMPPB, INKA1, MIR5193, UBA7, MST1R, MON1A, CAMKV, ZIC5, ZIC2, ARGLU1-DT, MIR320D1, ITGA9, LAYN, MIR34C, MIR34B, HOATZ, GPR62, RRP9, PCBP4,
ACY1, ABHD14A, PARP3, ABHD14B, RPL29, FGF14-AS2, RBM15B, MANF, ABHD14A-ACY1, IQCF5, IQCF1, IQCF2, TMTC4, TNFSF13B, NAXD, ZNHIT3, KBTBD7, RNU6-76P, KBTBD6, CASP5, STT3A, PATE4, ACRV1, CHEK1, PATE1,
PATE3, PATE2, ACOD1, LINC00696, DDX10, ABHD13, PRECSIT, ANKRD10, LOC643733, ZC3H12C, NKD1, LINC00366, MIR4693, SACS, POC1A, ZNF423, UBAC2-AS1, IL17D, LAMA1, PROSER1, STOML3, SLC47A1, EEF1AKMT1, NDFIP2-AS1, SMAD9,
MYCBP2-AS1, MIR3167, KIRREL3-AS3, FLT1, UBASH3B, C11orf65, TRAIP, POU4F1, PDS5B, DDX25, LINC02693, RBM26, OR7E37P, NAA16, MAML2, RBM26-AS1, RPUSD4, GRIA4, SUGT1P3, IP6K1, ARHGEF12, LINC00443, FGF14-IT1, MIR621, DCAF1,
GRM2, IQCF6, IQCF4P, IQCF3, EFNB2, ARGLU1, MRPS31, FBXL3, RBM5-AS1, RBM5, BTF3P11, NAA80, HYAL3, IFRD2, MTRF1, GNAI2, LSMEM2, SEMA3B, CARS2, EVPLL, CHD9, COL4A2-AS1, WBP4, SIRAL1, SRPRA,
FOXRED1, EI24, B9D1, RNF112, MIR1180, MFAP4, MAPK7
